intellectual developmental disorder with short stature and behavioral abnormalities
Homo sapiens, GenCC gene-disease validity submissions

Identifier: MONDO:0032870

Genes (1):
- IQSEC1 (IQ motif and Sec7 domain ArfGEF 1): limited (autosomal recessive, Ambry Genetics); strong (autosomal recessive, Labcorp Genetics (formerly Invitae)) PMID:28135719 PMID:28191890; strong (autosomal recessive, G2P) PMID:31607425; strong (autosomal recessive, PanelApp Australia) PMID:31607425
